Organism: Homo sapiens
Source: Harmonizome dataset Pathway Commons Protein-Protein Interactions
Set type: interacting protein
Association: protein-protein associations from low-throughput or high-throughput protein-protein interaction data
Measurement: association by data aggregation

Genes (59):
CDK19, TAF12, MED10, TAF11, MED1, TAF10, ELL3, UHRF2, MED25, PHF8, CHD1, MED20, POLR2E, AFF1, ZDHHC17, ELL2, MED21, MED26, MED14, MED12, ING2, CCNT2, CCNT1, MED16, GNB2,
TAF5, MED23, TAF4, POLR2A, TAF3, TAF2, MED8, CDK8, KPNA2, EAF2, H3-4, CDK9, TAF15, TAF7, KDM5A, BPTF, TAF9, MED27, TAF1B, MEF2A, MED17, TAF9B, ING1, KPNB1, ELL,
TAF13, EAF1, SUPT7L, MED4, TAF1, MED13L, TAF4B, TAF6, TBP

Set: TAF8
TAF8 RNA polymerase II, TATA box binding protein (TBP)-associated factor, 43kDa. This gene encodes one of several TATA-binding protein (TBP)-associated factors (TAFs), which are integral subunits of the general transcription factor complex TFIID. TFIID recognizes the core promoter of many genes and nucleates the assembly of a transcription preinitiation complex containing RNA polymerase II and other initiation factors. The protein encoded by this gene contains an H4-like histone fold domain, and interacts with several subunits of TFIID including TBP and the histone-fold protein TAF10. Alternatively spliced transcript variants have been described, but their biological validity has not been determined. [provided by RefSeq, Jul 2008] (NCBI Entrez Gene Database, 129685)
Link: http://www.ncbi.nlm.nih.gov/gene/129685
